cellular response to histidine
Aspergillus nidulans FGSC A4, Gene Ontology annotations

Any process that results in a change in state or activity of a cell (in terms of movement, secretion, enzyme production, gene expression, etc.) as a result of a histidine stimulus.

Identifier: GO:0071232
Parent terms: is a cellular response to amino acid stimulus; is a response to histidine; is a cellular response to nitrogen compound; is a cellular response to oxygen-containing compound
Aspect: biological process
Evidence codes: IEA electronic annotation

Genes annotated directly (1):
- ANIA_04315 (putative AAA family ATPase GCN20): involved in, IEA
